# APEX1

Organism: Homo sapiens
Source: miEAA, TransmiR Transcription factors precursor

microRNAs (2):
hsa-mir-125b-2, hsa-mir-133b
